tumor necrosis factor receptor superfamily binding
Xenopus tropicalis, Gene Ontology annotations

Binding to a member of the tumor necrosis factor receptor superfamily.

Identifier: GO:0032813
Synonyms: TNF receptor superfamily binding
Parent terms: is a cytokine receptor binding
Child terms with annotated genes: death receptor binding (4); tumor necrosis factor receptor binding (23); CD40 receptor binding (1); CD27 receptor binding (1)
Aspect: molecular function
Evidence codes: IEA electronic annotation

Genes annotated directly (2):
- traf2 (TNF receptor associated factor 2): enables, IEA
- XB22061511 (uncharacterized XB22061511): enables, IEA

Further genes annotated to more specific terms (26):
- traf4 (TNF receptor associated factor 4)
- ngf (nerve growth factor)
- cd40lg (CD40 ligand (TNF superfamily, member 5, hyper-IgM syndrome))
- ppip5k1 (diphosphoinositol pentakisphosphate kinase 1)
- tnfsf12 (TNF superfamily member 12)
- ltb (lymphotoxin beta)
- faslg (Fas ligand)
- tnf (tumor necrosis factor)
- siva1 (SIVA1, apoptosis-inducing factor)
- tnfsf14 (TNF superfamily member 14)
- tnfsf11 (TNF superfamily member 11)
- tnfsf10 (TNF superfamily member 10)
- traf3 (TNF receptor associated factor 3)
- tnfsf13b (TNF superfamily member 13b)
- eda (ectodysplasin A)
- ntf4 (neurotrophin 4)
- traf1 (TNF receptor associated factor 1)
- traf6 (TNF receptor associated factor 6)
- tnfsf10l (tumor necrosis factor (ligand) superfamily, member 10 like)
- bdnf (brain-derived neurotrophic factor)
- traf5 (TNF receptor associated factor 5)
- trim37 (tripartite motif containing 37)
- tnfsf8 (tumor necrosis factor ligand superfamily member 8)
- lta (lymphotoxin alpha)
- tnfsf13 (TNF superfamily member 13)
- tnfsf15 (TNF superfamily member 15)
